autosomal recessive nonsyndromic deafness 6
Mus musculus, Alliance of Genome Resources disease annotations

An autosomal recessive nonsyndromic deafness that is characterized by prelingual onset with severe to profound, stable hearing loss and has material basis in mutation in the TMIE gene on chromosome 3p21.

Identifier: DOID:0110512
Synonyms: autosomal recessive deafness 6; AUTOSOMAL RECESSIVE NONSYNDROMIC HEARING LOSS 6; DFNB6; neurosensory nonsyndromic recessive deafness 6; NSRD6; TMIE-RELATED CONDITION
Parent terms: is a autosomal recessive nonsyndromic deafness
Evidence codes: IEA electronic annotation

Associated genes (1):
- Tmie (transmembrane inner ear): implicated via orthology, IEA based on TMIE (Hsa)
